Organism: Drosophila melanogaster
Source: FlyEnrichr library GO Biological Process GeneRIF
Set type: genes linked to the term through PubMed papers that mention both

Genes (17):
- Atg5 (Autophagy-related 5)
- Atg7 (Autophagy-related 7)
- Egfr (Epidermal growth factor receptor)
- ey (eyeless)
- Graf (GTPase regulator associated with FAK)
- htl (heartless)
- InR (Insulin-like receptor)
- Lkb1 (Lkb1 kinase)
- ninaE (neither inactivation nor afterpotential E)
- PIP4K (Phosphatidylinositol 5-phosphate 4-kinase)
- Rab1 (Rab1)
- Rab5 (Rab5)
- rst (roughest)
- Sac1 (Sac1 phosphatase)
- sau (sauron)
- sky (skywalker)
- mTor (mechanistic Target of rapamycin)

Set: phosphatidylinositol biosynthetic process (GO:0006661)
